Organism: Dictyostelium discoideum
Source: Gene Ontology annotations
Aspect: molecular function
Evidence codes: IBA biological aspect of ancestor; IDA direct assay; IEA electronic annotation; IMP mutant phenotype

Genes annotated directly (6):
- DDB_G0279823 (hypothetical protein): enables, IMP PMID:28835546
- gpaA (G-protein subunit alpha 1): enables, IDA PMID:7821221; IBA
- gpaB (G-protein subunit alpha 2): enables, IMP PMID:8280098; IBA
- rapA (Ras GTPase): enables, IDA PMID:17371831; IDA (occurs in cell cortex; occurs in cell pole) PMID:25298405; IEA
- rasC (Ras GTPase): enables, IDA PMID:17380187; IMP PMID:23132928; IEA
- rasG (Ras GTPase): enables, IDA PMID:15352238; IDA PMID:17380187; IEA

Genes annotated directly: enables, IEA (41):
arfA, DDB_G0280437, rab14, rab18, rab2A, rab7A, rabZ, rac1A, rac1B, rac1C, racA, racB, racC, racD, racE, racF1, racF2, racG, racH, racI, racJ, racL, racM, racN, racO,
racP, racQ, rapB, rapC, rasB, rasD, rasS, rasU, rasV, rasW, rasX, rasY, rasZ, rsmC, sarA, sarB

Genes annotated directly: enables, IBA (11):
- gpaF (G-protein subunit alpha 6)
- gpaL (G-protein subunit alpha 12)
- gbqA (G-protein alpha subunit family protein)
- gpaE (G-protein subunit alpha 5)
- gpaD (G-protein subunit alpha 4)
- gpaC (G-protein subunit alpha 3)
- gpaG (G-protein subunit alpha 7)
- gpaI (G-protein subunit alpha 9)
- gpaH (G-protein subunit alpha 8)
- gpaJ (G-protein subunit alpha 10)
- gpaK (G-protein subunit alpha 11)

GO term: G protein activity
A molecular function regulator that cycles between active GTP-bound and inactive GDP-bound states. In its active state, binds to a variety of effector proteins to regulate cellular processes. Intrinsic GTPase activity returns the G protein to its GDP-bound state. The return to the GDP-bound state can be accelerated by the action of a GTPase-activating protein (GAP).
Identifier: GO:0003925
Synonyms: signaling G protein activity
Parent terms: is a GTPase activity; is a molecular function regulator activity
